Zfp853 (zinc finger protein 853)
Mus musculus, DoRothEA, low-confidence levels D and E

Confidence scale: A (highest, curated) to E (lowest, predicted from motifs or co-expression)

Confidence E, positive mode of regulation (508):
2510002D24Rik, 5730409E04Rik, 6430571L13Rik, Abca3, Abhd8, Adam11, Adamts10, Adarb1, Adcy2, Adcy5, Add1, Adgra2, Adgrl1, Aebp1, Agap1, Agbl5, AI837181, Aifm1, Akt3, Alkbh5, Amfr, Amigo1, Anxa6, Aopep, Apbb1,
Arhgef17, Arhgef25, Armcx2, Arnt2, Asb2, Atp6v0e2, Atp8b2, B4galt2, Bad, BC005624, BC034090, Bcl2, Bcl7c, Bend5, Bet1l, Bex4, Bex6, Bmerb1, Boc, Brd3os, Brsk1, C1qtnf4, Ca11, Cacna1c, Cacna1h,
Cacna2d3, Cadm4, Cand2, Caskin1, Casq1, Cavin1, Cbx6, Cbx7, Ccdc102a, Ccdc136, Ccdc69, Ccdc8, Ccdc92, Ccr10, Cd2ap, Cd81, Cd99l2, Cdc42ep3, Cdk14, Cds2, Cenpb, Cfl2, Chd3, Chst10, Chst14,
Cib2, Clip2, Clip3, Clstn1, Cntn1, Col6a1, Col6a2, Col8a2, Coprs, Cox7a1, Cpxm2, Creb3, Crispld1, Crtap, Crtc3, Cryl1, Cspg4, Ctf1, Ctif, Ctsf, Ctxn1, Cuedc1, Cuedc2, Cux1, Cys1,
Cyth3, D430019H16Rik, Dact1, Dact3, Dars2, Dbn1, Dchs1, Dclk2, Dcn, Dennd1a, Dennd2a, Dip2c, Dkk3, Dmpk, Dmwd, Dnajb6, Dnajc18, Dock3, Dpt, Dpysl3, Dtx3, Dync1i1, Dzip1, Ebf4, Ecrg4,
Efemp2, Ehbp1l1, Eid1, Emilin1, Enox1, Epm2a, Erbb2, Eva1b, Evi5l, Extl3, F11r, Fam131b, Fam149a, Fam181b, Faxc, Fbxl7, Fbxo17, Fbxo2, Fbxo31, Fbxw4, Fez1, Fgd1, Fgfr1, Fhl1, Fhod3,
Fkbp8, Flnc, Fmnl3, Fnbp1, Foxl1, Foxo6, Foxp4, Fxyd6, Fxyd7, Fyco1, Fzd1, Fzd7, Garem2, Git1, Gjc2, Glg1, Glipr2, Glis2, Gna11, Gna12, Gnaz, Gnl1, Gpd2, Gpr161, Gprasp1,
Gprasp2, Grcc10, Grid1, Grik5, Gsn, Gstz1, Gtf2ird2, Gyg1, Gypc, Habp4, Hdac11, Hdac4, Hgfac, Hipk4, Hspb2, Hspb6, Igfbp7, Il17d, Inmt, Inpp5a, Iqsec1, Irag1, Irf2bp1, Itga9, Itpk1,
Itpkb, Jakmip3, Jam3, Jazf1, Jcad, Jph2, Kank2, Kcnh2, Kcnip3, Kcnma1, Kcnmb1, Kcnq4, Kctd2, Kif26a, Kif7, Klc2, Klhl22, Krabd3, Lamb2, Lamc3, Large1, Larp6, Layn, Lbh, Ldoc1,
Lefty1, Lefty2, Lims2, Lix1l, Lonrf2, Loxl1, Lrp3, Lsamp, Lsm10, Ltbp2, Ltbp3, Ltbp4, Lzts2, Maf1, Manbal, Map1a, Map2k6, Map3k3, Map4, Map6, Map7d1, Mapk8ip1, Marchf9, Mark4, Marveld1,
Mbtps1, Mcrip1, Mecp2, Megf8, Metrn, Mettl24, Mllt1, Mlxip, Mpdu1, Mpp2, Mras, Msrb3, Mtcl2, Mtss2, Mturn, Mvb12b, Myef2, Myl9, Myoz3, Naca, Nacad, Nalcn, Nat14, Nat8l, Nck2,
Ncs1, Necab1, Nenf, Nfix, Ngrn, Niban1, Nlgn2, Nlgn3, Nme4, Nop53, Nptxr, Nrsn2, Nxph3, Ogfod3, Orai2, Osbpl5, P3h3, Pacs1, Palm, Pard6a, Patz1, Pbxip1, Pcbp4, Pcdhb15, Pcdhb17,
Pcif1, Pdlim3, Pdlim7, Pdzd4, Peli3, Phf1, Phf2, Pip5k1c, Pipox, Pkd1, Pkd2, Pkig, Pkn1, Plcd3, Plcl1, Pld3, Pld5, Plekho1, Plpp7, Plppr2, Plppr3, Plxna1, Pmepa1, Pnma1, Pomgnt2,
Popdc1, Popdc2, Pou6f1, Ppp1r12b, Ppp1r12c, Ppp1r1a, Ppp1r26, Ppp1r3f, Prcc, Prdm11, Prdm8, Prkca, Prnp, Prob1, Prrc2a, Prx, Psd, Ptch2, Ptpn3, Ptpn9, Ptpru, Pygo1, R3hcc1, Rab11fip3, Rab11fip5,
Rab34, Rab6b, Rai1, Rai2, Ramp1, Ranbp3, Rasl12, Rbm38, Rbm47, Rbpms, Reep2, Rhobtb2, Rilpl1, Rims3, Rims4, Ripor1, Rnd2, Rnf150, Rnf216, Rtl5, Rusc2, Sall2, Samd14, Samd4, Sap30l,
Sarm1, Scaf1, Scara3, Scarf2, Scmh1, Scn7a, Scrn1, Sdc3, Selenon, Septin5, Sergef, Serp2, Sgca, Sh3rf2, Shf, Shisa4, Shisal1, Siva1, Ski, Slc22a17, Slc25a51, Slc2a8, Slc39a11, Slc41a1, Smim1,
Smo, Smoc2, Snap47, Snn, Snph, Snrpn, Snta1, Sobp, Sod3, Sorbs3, Sox15, Specc1l, Speg, Spindoc, Sptbn4, Sspn, St3gal2, St3gal3, St6galnac6, Svil, Syde1, Syne1, Syngr1, Synpo, Syt11,
Tada3, Tafa5, Tbc1d1, Tbkbp1, Tcea2, Tceal1, Tceal3, Tceal5, Tceal6, Tcf3, Tcf7l1, Tfdp1, Tgfb1, Tgfb1i1, Thap7, Thra, Timp2, Tle2, Tle5, Tln1, Tmed4, Tmem109, Tmem121, Tmem129, Tmem130,
Tmem200b, Tmem240, Tmem248, Tmem25, Tmem8b, Tnfsf12, Tnrc6c, Tns1, Tpm2, Tprg1, Triobp, Trip6, Tshz3, Tspan13, Tspan18, Tspan33, Ttc28, Ttc7b, Tubg2, Tusc1, Ube2i, Uck1, Uhmk1, Usp11, Usp20,
Usp44, Vegfb, Vipr2, Vps37d, Wdtc1, Wfs1, Wipf3, Wtip, Zbtb4, Zbtb42, Zbtb47, Zc3h7b, Zcchc12, Zcchc18, Zcchc24, Zdhhc1, Zfp219, Zfp263, Zfp358, Zfp362, Zfp423, Zfp428, Zfp469, Zfp503, Zfp553,
Zfp637, Zfp703, Zfp768, Zfp771, Zfp777, Zfp865, Zfta, Zkscan17
